# L3mbtl2 (L3MBTL2 polycomb repressive complex 1 subunit)

Organism: Mus musculus
Source: TransmiR v3, ChIP-seq

Level 1: binding at a predicted promoter (1):
mmu-mir-101c

Level 2: binding at a promoter supported by high-throughput data (2):
mmu-mir-709 mmu-mir-7042
